# siRNA-mediated heterochromatin formation

Organism: Sus scrofa
Source: Gene Ontology annotations
Aspect: biological process
Evidence codes: IBA biological aspect of ancestor

The formation of heterochromatin into a heterochromatin domain by a process mediated by a small interfering siRNA.

Genes annotated directly (1):
- TDRD3 (tudor domain containing 3): involved in, IBA

Identifier: GO:0141194
Parent terms: is a regulatory ncRNA-mediated heterochromatin formation
